Disease: amyotrophic lateral sclerosis type 26
Species: Saccharomyces cerevisiae S288C
Database: Alliance of Genome Resources disease annotations
Description: An amyotrophic lateral sclerosis that is characterized by adult onset of upper and low motor neuron disease causing bulbar dysfunction and limb weakness and that has material basis in heterozygous mutation in the TIA1 gene on chromosome 2p13.
Identifier: DOID:0081380
Synonyms: ALS26; amyotrophic lateral sclerosis 26; amyotrophic lateral sclerosis-26 with or without frontotemporal dementia
Parent terms: is a autosomal dominant disease; is a amyotrophic lateral sclerosis
Evidence codes: IEA electronic annotation

Associated genes (2):
- NAM8 (Nam8p): implicated via orthology, IEA based on TIA1 (Hsa)
- PUB1 (Pub1p): implicated via orthology, IEA based on TIA1 (Hsa)
